Organism: Schizosaccharomyces pombe
Source: Gene Ontology annotations
Aspect: molecular function
Evidence codes: ISM sequence model

Genes annotated directly (1):
- nar1: enables, ISM

GO term: ferredoxin hydrogenase activity
Catalysis of the reaction: 2 reduced ferredoxin + 2 H+ = 2 oxidized ferredoxin + H2.
Identifier: GO:0008901
Synonyms: [Fe] hydrogenase activity; hydrogen:ferredoxin oxidoreductase activity
Parent terms: is a oxidoreductase activity, acting on hydrogen as donor, iron-sulfur protein as acceptor
